# positive regulation of T-helper 17 type immune response

Organism: Canis lupus familiaris
Source: Gene Ontology annotations
Aspect: biological process
Evidence codes: IEA electronic annotation

Any process that activates or increases the frequency, rate or extent of T-helper 17 type immune response.

Genes annotated directly (3):
- CARD9 (caspase recruitment domain family member 9): involved in, IEA
- NLRP10 (NLR family pyrin domain containing 10): involved in, IEA
- IL23A (interleukin 23 subunit alpha): involved in, IEA

Further genes annotated to more specific terms (4):
- MALT1 (MALT1 paracaspase)
- BRD2 (bromodomain containing 2)
- EP300 (E1A binding protein p300)
- NFKBIZ (NFKB inhibitor zeta)

Identifier: GO:2000318
Synonyms: positive regulation of Th17 immune response
Parent terms: is a positive regulation of adaptive immune response based on somatic recombination of immune receptors built from immunoglobulin superfamily domains; is a regulation of T-helper 17 type immune response
Regulates: positively regulates T-helper 17 type immune response
Child terms with annotated genes: positive regulation of T-helper 17 cell differentiation (5)
